antimicrobial
Homo sapiens, Harmonizome dataset GeneRIF Biological Term Annotations

Set type: biological term
Association: gene-biological term associations from literature-supported statements describing functions of genes
Measurement: association by literature curation

Genes (210):
ACOD1 ANG APOA1 APP AZU1 BECN1 BPI BPIFA1 C3 C4A CALCA CAMP CCL1 CCL11 CCL13 CCL17 CCL18 CCL19 CCL20 CCL21 CCL22 CCL25 CCL28 CCL8 CCR6
CD40LG CDK2AP1 CFH CFHR1 CGAS CHGA CHIT1 CNOT7 CREB1 CREM CRP CST11 CST3 CST9 CTSG CX3CL1 CXCL1 CXCL10 CXCL11 CXCL12 CXCL13 CXCL14 CXCL17 CXCL2 CXCL3
CXCL8 CXCR4 CYBB CYP24A1 DCD DEFA4 DEFA5 DEFB1 DEFB103A DEFB103B DEFB104A DEFB104B DEFB105A DEFB105B DEFB106A DEFB106B DEFB107A DEFB107B DEFB108B DEFB109A DEFB110 DEFB112 DEFB113 DEFB114 DEFB115
DEFB116 DEFB118 DEFB119 DEFB121 DEFB123 DEFB124 DEFB125 DEFB126 DEFB127 DEFB128 DEFB129 DEFB130A DEFB131A DEFB132 DEFB134 DEFB135 DEFB136 DEFB4A DEFB4B EGF EGFR ELANE EPPIN F2 FAM3A
FAU FCN2 FOXP3 GALP GAPDH GNLY GZMK H2AJ H2BC10 H2BC11 H2BC12 H2BC21 H2BC4 H2BC6 H2BC7 H2BC8 HAMP HAVCR2 HES1 HIF1A HMGN2 HP HRG HTN1 IAPP
IFNB1 IFNG IL10 IL15 IL17A IL1B IL22 IL31 IL33 IL36B JUN KNG1 KRT6A LEAP2 LEP LGALS3 LTF LYZ MIR21 MIR424 MIR503 MSRB3 MUC7 MX1 NAPA
NEWENTRY NFKB1 NLRP6 NOD2 NPC2 NPPB NPY NR1H4 NTS PF4 PGC PGLYRP3 PGLYRP4 PI3 PLA2G2A PPARG PPBP PROC PRTN3 RARRES2 REG3A REG3G RELA RNASE2 RNASE3
RNASE6 RNASE7 RNASE8 RNH1 S100A12 S100A7 S100A9 SEMG1 SFTPA1 SGMS1 SLC11A1 SLC22A1 SLPI SP1 SPAG11B SPINK5 STAT3 TAC1 TDO2 TF TFPI2 TLR1 TLR2 TLR4 TLR9
TNC TNF TOR2A TSLP VAMP8 VDR VIP VTI1B WFDC2 XCL1
